Gene set: C10orf88
Species: Homo sapiens
Database: Enrichr library BioPlex 2017
Set type: proteins that physically interact with the named protein or belong to its complex
Resource: http://bioplex.hms.harvard.edu/

Genes (18):
ABI1, ABI2, CCDC91, CLTC, DCAF6, DOCK11, DOCK9, EIF4E2, GDI2, GIGYF2, GSTO2, KLHL15, LILRB4, MAP2K5, NCKAP1, NEDD1, NELL1, TINF2
